CKM (Homo sapiens): relations recorded in MSigDB transcription factor motif sets

CKM has its expression controlled by EBF2; ESR1; HNF1A; LMO2; MEF2A; MYOD1; REPIN1; SRF; TCF12; TCF3; TFAP4; VSX1.